Set: QGP-1
Species: Homo sapiens
Database: Harmonizome dataset Sanger Dependency Map Cancer Cell Line Proteomics
Description: cell line derived from Other Solid Cancers Tumour (Cell Model Passports, SIDM00360)
Link: https://cellmodelpassports.sanger.ac.uk/passports/SIDM00360
Set type: cell line
Association: gene-cell line associations by differential expression of genes across cell lines
Measurement: protein expression by mass spectrometry

Higher abundance (100):
GAA, MCEE, RAB21, DNAJB11, SCG2, C2CD2L, CAMKK2, GOT2, PRDX4, ZBTB48, BAZ1A, CBR4, MANF, POLA1, NLN, GUSB, RAB1A, RAP1B, GCNT3, TP53BP1, HSPA13, LOC105369971, CNPY2, CAND1, UGGT1,
LMAN1, SIRT2, DPP7, CCDC126, GBA1, CALCB, DECR2, PDCL3, PDIA4, TGFBI, ARSA, GNS, CPT2, PDIA6, GAR1, MIA3, CNPY4, TIMP1, NDUFS7, LOC442389, GDF15, TMED9, NDUFV2, MECP2, GOLM1,
MGAT5, ATP6V1D, ME2, TMED10, HSPA5, SCG3, NUCB2, ERLEC1, LGALS3BP, ISOC2, NDUFS3, TMED2, RBMX, ARMCX3, PCK2, NDUFA7, FAAH, PCYT1A, LEMD3, DKC1, MBLAC2, SCARB2, TAMM41, PAM, CPE,
VGF, LFNG, NDUFS2, OS9, FAHD1, PDIA3, DNAJC10, PPIB, NDUFS1, MOGS, CST3, HYOU1, HSD17B8, PREB, ERP44, PCSK1, DBT, SHMT2, CHTOP, LMAN2, TMED4, MYEF2, LOC440792, ATP6V0A1, GFM2

Lower abundance (100):
- ABCF1 (ATP binding cassette subfamily F member 1)
- ACSL5 (acyl-CoA synthetase long chain family member 5)
- AFG2A (AAA ATPase AFG2A)
- ARFGAP1 (ARF GTPase activating protein 1)
- BLOC1S5 (biogenesis of lysosomal organelles complex 1 subunit 5)
- CAD (carbamoyl-phosphate synthetase 2, aspartate transcarbamylase, and dihydroorotase)
- CAPZA1 (capping actin protein of muscle Z-line subunit alpha 1)
- CAPZB (capping actin protein of muscle Z-line subunit beta)
- CCDC9 (coiled-coil domain containing 9)
- CEP44 (centrosomal protein 44)
- CHD1L (chromodomain helicase DNA binding protein 1 like)
- CHMP5 (charged multivesicular body protein 5)
- CHRAC1 (chromatin accessibility complex subunit 1)
- CKAP5 (cytoskeleton associated protein 5)
- CLTCL1 (clathrin heavy chain like 1)
- COMMD4 (COMM domain containing 4)
- CRCP (CGRP receptor component)
- CRTC1 (CREB regulated transcription coactivator 1)
- CUTC (cutC copper transporter)
- ECI2 (enoyl-CoA delta isomerase 2)
- EEF1D (eukaryotic translation elongation factor 1 delta)
- EIF2S2 (eukaryotic translation initiation factor 2 subunit beta)
- EIF2S3 (eukaryotic translation initiation factor 2 subunit gamma)
- EIF3C (eukaryotic translation initiation factor 3 subunit C)
- EIF4E2 (eukaryotic translation initiation factor 4E family member 2)
- EPS8 (EGFR pathway substrate 8, signaling adaptor)
- ERVK-5 (endogenous retrovirus group K member 5)
- EXOC5 (exocyst complex component 5)
- EXOSC7 (exosome component 7)
- GEMIN4 (gem nuclear organelle associated protein 4)
- GOPC (golgi associated PDZ and coiled-coil motif containing)
- GPKOW (G-patch domain and KOW motifs)
- GPX2 (glutathione peroxidase 2)
- GPX7 (glutathione peroxidase 7)
- HCCS (holocytochrome c synthase)
- HGH1 (HGH1 cochaperone)
- HLTF (helicase like transcription factor)
- HMBOX1 (homeobox containing 1)
- HYPK (huntingtin interacting protein K)
- INPP5F (inositol polyphosphate-5-phosphatase F)
- IRF3 (interferon regulatory factor 3)
- JUND (JunD proto-oncogene, AP-1 transcription factor subunit)
- KIF22 (kinesin family member 22)
- KIF4A (kinesin family member 4A)
- KPNA7 (karyopherin subunit alpha 7)
- LOC642515
- LUZP1 (leucine zipper protein 1)
- MDN1 (midasin AAA ATPase 1)
- MED17 (mediator complex subunit 17)
- MORF4L1 (mortality factor 4 like 1)
- MSRB3 (methionine sulfoxide reductase B3)
- MZT1 (mitotic spindle organizing protein 1)
- NAA10 (N-alpha-acetyltransferase 10, NatA catalytic subunit)
- NAP1L1 (nucleosome assembly protein 1 like 1)
- NELFE (negative elongation factor complex member E)
- NFYB (nuclear transcription factor Y subunit beta)
- NKAP (NFKB activating protein)
- NSL1 (NSL1 component of MIS12 kinetochore complex)
- NUDC (nuclear distribution C, dynein complex regulator)
- NVL (nuclear VCP like)
- OGT (O-linked N-acetylglucosamine (GlcNAc) transferase)
- OTUD6B (OTU deubiquitinase 6B)
- PDZD11 (PDZ domain containing 11)
- PGK2 (phosphoglycerate kinase 2)
- PLIN3 (perilipin 3)
- PNPLA4 (patatin like domain 4, phospholipase and triacylglycerol lipase)
- PNRC1 (proline rich nuclear receptor coactivator 1)
- POLD2 (DNA polymerase delta 2, accessory subunit)
- POLR2K (RNA polymerase II, I and III subunit K)
- PPP1CC (protein phosphatase 1 catalytic subunit gamma)
- PPP1R12A (protein phosphatase 1 regulatory subunit 12A)
- PSMG2 (proteasome assembly chaperone 2)
- PWP1 (PWP1 homolog, endonuclein)
- RAPGEF2 (Rap guanine nucleotide exchange factor 2)
- RBM26 (RNA binding motif protein 26)
- RBX1 (ring-box 1)
- RFC2 (replication factor C subunit 2)
- RFC4 (replication factor C subunit 4)
- RRAS2 (RAS related 2)
- SDC1 (syndecan 1)
- SLK (STE20 like kinase)
- SMC2 (structural maintenance of chromosomes 2)
- SMC4 (structural maintenance of chromosomes 4)
- SORL1 (sortilin related receptor 1)
- SSRP1 (structure specific recognition protein 1)
- STAU1 (staufen double-stranded RNA binding protein 1)
- STOM (stomatin)
- SUPT16H (SPT16 homolog, facilitates chromatin remodeling subunit)
- TAF4 (TATA-box binding protein associated factor 4)
- TAX1BP3 (Tax1 binding protein 3)
- TFCP2 (transcription factor CP2)
- TLK2 (tousled like kinase 2)
- TOMM70 (translocase of outer mitochondrial membrane 70)
- TOP2A (DNA topoisomerase II alpha)
- TRIM16 (tripartite motif containing 16)
- TUBG1 (tubulin gamma 1)
- WDR74 (WD repeat domain 74)
- WDR77 (WD repeat domain 77)
- YTHDF1 (YTH N6-methyladenosine RNA binding protein F1)
- ZNHIT2 (zinc finger HIT-type containing 2)
